Organism: Homo sapiens
Source: Enrichr library Reactome 2022
Set type: genes taking part in a curated pathway
Resource: https://reactome.org/download-data

Genes (88):
RYK, PSMD2, FZD6, PSMB2, WNT11, FZD1, PSMB3, FZD4, PSMD12, PFN1, PSMD7, PSMA7, PSMB9, PSMD4, RHOA, UBA52, WNT5A, PARD6A, PSMD10, FZD7, UBC, PRICKLE1, PSMC4, RPS27A, CLTB,
PSMB10, CLTC, PSMB8, PRKCB, PSMB5, AP2M1, PSMD9, PSMF1, NCOA3, SCRIB, PSMD11, PSMD8, PSMA8, FZD8, PSMD6, WNT4, PSME4, PSMA5, VANGL2, FZD9, PSMB7, PSMB4, SMURF2, PSMD5, AP2A1,
DVL3, PSME3, PSMB11, WNT1, PSMA1, DAAM1, PSMA4, AP2A2, PSMB6, CLTA, WNT5B, PSMC2, PSME1, SEM1, SMURF1, DVL2, RORA, PSMA6, PSMC5, UBB, PSMA2, PSMC1, PSMD14, PSMA3, PSME2,
PSMD3, RAC2, PSMC3, PSMC6, PSMB1, ARRB2, PSMD13, PRKCA, PRKCG, AP2S1, RNASE1, FZD2, AP2B1

Gene set: PCP/CE Pathway R-HSA-4086400
